Organism: Rattus norvegicus
Source: Rat Genome Database disease ontology annotations
Evidence codes: ISO sequence orthology

Genes annotated directly (1):
- Hephl1 (hephaestin-like 1): ISO from ClinVar

Disease: Lichen Planus Follicularis
Identifier: DOID:9001311
Synonyms: Follicular lichen planus tumidus; LICHEN PLANOPILARIS; Lichen planus follicularis tumidus
Parent terms: is a lichen planus
